Set: PMC7806950-mmc2.xlsx-KRAB Significant-DEGs-Table S2 Significant DEGs Following Targeting Of dSaCas9-repressors To DUX4 DUX4
Species: Homo sapiens
Database: Enrichr library Rummagene transcription factors
Study: PMC7806950
Set type: gene sets mined from supplementary tables of open-access papers
Resource: https://rummagene.com/

Genes (187):
ABCA12, ACSM5, ACTG2, ADGRB1, ADRA2B, ANKRD29, ANXA10, APOBEC3B, APOBEC3D, APOBEC3F, APOBEC3G, APOBEC3H, APOL1, APOL2, APOL3, APOL4, ASPA, ATP2A1, B2M, BANK1, BATF2, BGN, BPI, BST2, C1R,
C1S, C2, CASP1, CCKAR, CD226, CDS1, CELSR1, CFB, CHAC1, CHST5, CHST6, CMPK2, CNN1, COL10A1, COL24A1, COMP, CYP2E1, DDX25, DDX60, DLX3, DNAH12, DOK6, EN2, EPHA7, EPSTI1,
EPYC, ESRRG, FBN2, FBXO39, FER1L5, FLG2, FRZB, GDF5, GLIPR1L2, GPAT3, GPNMB, GRIA1, GRIN2B, GSG1, HERC6, HRCT1, HRNR, HS6ST2, ID1, IFI27, IFI27L1, IFI27L2, IFI44, IFI44L, IFIH1,
IFIT1, IFIT1B, IFIT2, IFIT3, IFITM1, IFITM3, IL21R, IL27RA, IL5, INHBE, IRF6, IRF9, ISG15, KCNG1, KIAA1755, KRT18, LAMP5, LGALS3BP, LGALS9, LGALS9B, LGALS9C, LRGUK, LTK, LY6E, MASP1,
MDK, MNDA, MROH9, MUC20, MX1, MX2, MYRIP, NECTIN4, NEURL1, NIBAN1, NPAS3, NRGN, OAS1, OAS2, OAS3, OASL, OR52H1, OTOF, PARD6A, PARM1, PARP14, PARP9, PATL2, PCDH1, PDE6A,
PDPN, PKP2, PLEKHA7, PLSCR1, PPARGC1B, PSAT1, PTN, PYGM, PYHIN1, RAB27B, RASL11B, REC8, RFX8, RGR, RIGI, RIMS3, RNF144A, RSAD2, SAMD11, SAMHD1, SBK2, SCN2A, SEPTIN4, SERPING1, SLC14A2,
SLC15A3, SLC35G3, SLC35G4, SLC35G5, SLC35G6, SLC47A1, SLC47A2, SLC7A2, SLC7A4, SLC7A8, SLCO2A1, SMTNL1, SOX5, SPNS2, SPTBN5, SULT1E1, SYT15, SYT15B, TAGLN, TCN2, TLDC2, TLE2, TLR3, TM6SF1, TMEM229B,
TNFRSF10A, TNFRSF10B, TNFRSF10C, TNFRSF10D, TNFSF10, TSLP, USP18, USP41P, VCAM1, WDR17, XAF1, ZNF536
